Transcription factor: HSF1 (heat shock transcription factor 1)
Species: Homo sapiens
Database: ChEA3 tissue library, lung
Content: genes co-expressed with the factor in samples of this tissue

Co-expressed genes (300):
RPL8, ZNF865, TRMT61A, SLC25A10, VARS1, SCRIB, SLC2A4RG, RECQL4, HGS, BOP1, GPAA1, CTU2, GPS1, PPP1R16A, SMIM45, CPSF1, C8orf82, KLF16, ZNF598, MRPL12, DDX54, MLST8, ZNF282, THEM6, SNRPA,
TBL3, FBXL6, PYCR3, CPTP, GLI4, ALYREF, SART1, ZNF768, SCAF1, TRAF7, SLC52A2, FASTK, NOC2L, ZC3H3, PUF60, PSMD3, MROH6, NELFB, DUS1L, ZNF787, FBXL19, TELO2, ADRM1, PTGES2, REEP4,
POLD1, ZFTRAF1, SF3A2, RPUSD1, TRAP1, RPS2, FAAP100, NOC4L, UBALD1, SLC33A2, PCGF2, ECI1, PFDN6, ASPHD1, CDKN2A, ADCK5, E4F1, YDJC, CEP131, TMEM54, ZMYND19, DVL1, PCNX3, PYCR1, CDT1,
ISOC2, RAB35, IFRD2, PDF, CLPTM1, REXO4, RANGAP1, MEN1, ZNF205, PPP1R14B, AXIN1, MGAT4B, SLC29A2, TMUB1, DCAF15, SMPD4, PKMYT1, SLC25A22, KLC2, ABHD16B, SMARCB1, POLRMT, BYSL, NOB1, DGAT1,
DYNC2I2, ATAD3A, U2AF2, HNRNPAB, AKT1S1, GTF2H4, MACROD1, BCL2L12, GIPC1, ATXN2L, RNF126, ZFP41, KIFC1, PAK4, RNF40, LEMD2, TAF6L, MRM1, ENDOG, IER5L, KRT8P12, TOP1MT, RABL6, PRRC2A, TK1,
SIRT6, TEDC2, NDOR1, ESRRA, ADRA1B, SPINDOC, MUS81, MAN1B1, USP5, RNF26, SRSF9, CNOT3, FBRSL1, HMGA1, DOHH, PTBP1, CIZ1, CLASRP, RAVER1, NAT14, GJD3, LONP1, XAB2, NLE1, SMG5,
POC1A, BRAT1, RALY, CCDC137, REPIN1, TMEM250, TARBP2, ZC3H18, NR2F6, RRP9, FBL, CHMP1A, TMEM259, C8orf33, APEH, DHRS11, PRMT1, TEDC1, LSR, ANAPC2, OGFR, MTA1, MTX1, PLEKHN1, FIZ1,
SYMPK, QSOX2, ERI3, CAPN15, AHCY, MYPOP, NKX6-1, CPSF4, CBX8, NCDN, BAG6, MRGBP, HROB, TONSL, CCDC86, H2AX, PLK1, JPT1, KIF22, SGTA, ZNF628, LRRC45, PXN, SHARPIN, PPP5C,
COASY, UBE2S, RHPN1, PRPF19, ZNF653, ANTKMT, DHX34, RHOT2, CCDC71, CHERP, SLC4A2, ARFGAP1, SARS2, EDC4, PES1, METTL25B, TPD52L2, TCOF1, KIFC2, TNFRSF12A, CDCA5, PGP, IPO4, RAD54L, CLUH,
MRPL38, TCAP, RBM42, IRAK1, THOP1, PLCB3, LRSAM1, MRPS34, EPHA2, EMD, RPL19, TPRN, CDC6, ISYNA1, SMYD5, SAPCD2, EPOP, SOX12, RITA1, CYC1, RPS6KA4, HSPBP1, EIF5A, FANCG, GFER,
TMEM238, RTKN, SUPT5H, BAIAP2L2, PERM1, TMEM184B, CCAR2, PTPA, CTXN1, FBRS, MZT2B, SACK1H, FASTKD4, GMEB2, ARHGAP39, MED25, MYBL2, RRP1, SF3B4, SNRNP200, TOMM40, FGFRL1, SNAPC4, C1orf122, SIX5,
PCSK1N, CHTF18, ETV4, TACC3, PRSS22, MARS1, CDK11B, WDR46, MVK, PXMP2, SCYL1, PPP4C, STUB1, MAF1, RBM10, PRCC, GIT1, PWP2, RHBDD3, GCN1, PUSL1, TSR3, PEX6, ATG4B, HPDL
